microRNA set: RP13-467H17.1
Species: Homo sapiens
Database: miEAA, NPInter mature

microRNAs (1):
hsa-miR-106a-3p
